Organism: Homo sapiens
Source: Enrichr library ARCHS4 TFs Coexp
Set type: genes whose expression correlates most with the named gene across public RNA-seq samples
Resource: http://amp.pharm.mssm.edu/archs4

Genes (299):
IGFBP2, KB-1247B1.1, SIX3, MVK, IL17RD, GALNT16, RPS15AP11, RP11-215A21.2, DTX4, H3P36, REC8, ID4, FIGN, RPS25, PTCH1, LYRM4, AC005786.3, ZDHHC11B, MIDN, CTD-2213F21.1, RPL23P2, RP11-1042B17.1, RP11-123J14.1, RPS3AP44, C8orf58,
MACROH2A2, ZSCAN18, ATP1B3, RPL37A, EFS, RPL9P28, RPS8, SC22CB-1E7.1, DDAH2, RPL13, RPS15AP12, RPL13P, HRK, RPS2P35, RPL24P8, H3P6, PEA15, SIX5, PGM5P2, C6orf118, PHF21B, RP11-573G6.2, RP11-524O24.2, AC009362.2, TSPAN18,
RPS27P14, CCDC74A, KLHDC8B, RPL3P4, AC111155.1, HMGN5, NKAIN4, MTND4P13, HSD11B1L, HNRNPA1P40, RP11-563H6.1, RPS3AP47, ZC3H8, RP11-507E23.1, ZNF219, SEMA5B, PCDH19, MIB2, NIFKP4, RPS20P24, RAB11FIP3, PPDPF, NR2F2, RTF1, TSPAN11,
RP11-447H19.4, RPL13A, RP11-229A12.2, RP11-445P17.5, NUAK2, PRDM16, RPS7P4, CCDC74B, RP11-325O24.5, RP11-156F23.2, CTXN1, CFAP36, SPATA33, GDF11, THUMPD3, LYLDT1, RPL34P34, NES, WNT7B, CTD-2270N23.1, AAMDC, ZNF48, CTD-2515H24.1, RPL17P22, NTRK2,
AC105402.2, AC007365.4, NOP56P1, PHF21A, TTYH1, RP11-397E7.1, BOC, BTBD17, RP11-366M4.2, RPL35AP21, METRN, RP11-377K22.2, COX7C, AC015977.5, PTH1R, GPR173, SOWAHC, HES4, RP5-882O7.1, EEF1A1P41, SWSAP1, TSR3, SPINK9, RPL36AP39, TMSB15A,
POU3F4, SCUBE1, FAM171A2, WDR27, SEPTIN10P1, RPS10P16, RND2, RPS16P9, CFAP210, RP3-507I15.1, PCGF2, CTB-47B11.1, DALRD3, RP11-641D5.1, ARL3, RP11-2J18.1, LRRIQ1, UPF3B, CRB2, GJD2, RPL17, RPS7P6, RGMA, RP11-51F16.8, RPRML,
AF277315.13, RILPL1, CENPV, ZIC1, RP11-20O24.4, COL2A1, RPS15AP40, RPL31P56, DLK1, DPYSL4, RPL27AP5, RP11-23F23.3, GTF2IP14, POU3F3, CTA-276O3.4, DRD4, OTX1, PARD3, RP11-296O14.1, ZCRB1, RP3-399J4.2, DYNC2I1, PDCD7, CNTFR, MFSD2B,
RP11-195C7.2, RP11-383G10.3, MAP6, BCRP3, RP11-306I1.1, ARVCF, LRRC4B, RPL37P6, FEZF2, NR2F1, RPSAP20, ASNSP4, RPL7P55, RPL17P25, RP1-52D1.1, RPS15AP38, ECI1, RP11-122G18.7, ABAT, SGO2, SOX21, VEPH1, FZD3, RNF122, PABIR3,
ZNF618, HMGB1P8, AC069154.4, RPS3AP42, FZD8, IGDCC3, DTX3, RP11-624L12.1, FGFBP3, AC092933.3, RPS19, LHX2, SP8, CSRP2, SRGAP3, ZIC4, RP11-36C20.1, CNIH2, CTD-2086L14.1, RPL17P1, RP11-255I10.1, RP11-494M8.1, RP11-283C24.2, RPL17P37, RPL7P27,
SOX1, RPS7P14, RP11-235D19.2, RP11-275I14.2, RP11-727A23.1, DENND1A, MEX3A, RSPO1, ODC1, C19orf81, HES6, MDK, MSRB2, IGF2BP2, SDK2, GAREM2, MIR9-1HG, EFNB1, LENG9, SAT2, DMRTA1, IRX1, RPL36AP10, RP5-878I13.1, ELFN1,
NPM1P40, AC096649.1, AL590762.6, CTD-2218G20.1, AB019441.29, RPS12P2, CTB-63M22.1, RPS27P15, RP4-535B20.2, SORCS2, CTB-50L17.2, KB-1582A10.1, RP11-793K1.1, RACK1, SLC2A1, AC073657.1, PLA2G4B, RP5-1052M9.1, AC004938.5, SALL2, RPL21P4, RP11-94D20.1, RIC8B, RP1-128O3.6, RPL34P1,
SDCBPP1, FUNDC2, RPS27P25, RP11-83M16.1, MAGED4B, RP11-796G6.1, RP11-53I6.1, IDO2, RPL38P3, RP11-416L21.1, RP11-398J16.1, MAB21L3, RP11-77O7.1, TTC3, RP11-466F5.9, SNRPFP1, SELENOH, CTD-2587H24.1, NDN, ILDR2, HMGB1P5, KLHDC8A, RPL36AP43, RPL23AP24

Set: HES5 human tf ARCHS4 coexpression
